Organism: Mus musculus
Source: Alliance of Genome Resources disease annotations
Evidence codes: IEA electronic annotation

Associated genes (1):
- Crb2 (crumbs family member 2): implicated via orthology, IEA based on CRB2 (Hsa)

Disease: ventriculomegaly - cystic kidney disease
A syndrome characterized by onset in utero of dilated cerebral ventricles and microscopic renal tubular cysts that has material basis in homozygous or compound heterozygous mutation in the CRB2 gene on chromosome 9q33.3.
Identifier: DOID:0111625
Synonyms: congenital nephrosis-cerebral ventriculomegaly syndrome; cystic kidney disease with ventriculomegaly; VMCKD
Parent terms: is a autosomal recessive disease; is a hydrocephalus; is a syndrome; is a cystic kidney disease; is a Ventriculomegaly
